IKZF2 (IKAROS family zinc finger 2)
Homo sapiens, RegNetwork

Targets (4):
IKZF1, IKZF2, IKZF4, IKZF5
